Organism: Macaca mulatta
Source: Gene Ontology annotations
Aspect: biological process
Evidence codes: IBA biological aspect of ancestor; IEA electronic annotation

Genes annotated directly (2):
- RCE1 (Ras converting CAAX endopeptidase 1): involved in, IEA; IBA
- ZMPSTE24 (zinc metallopeptidase STE24): involved in, IBA; IEA

GO term: CAAX-box protein processing
The second process in a series of specific posttranslational modifications to the CAAX box region of CAAX box proteins, in which the last three amino acids of the protein (AAX) are removed by proteolysis.
Identifier: GO:0071586
Parent terms: is a protein processing; part of CAAX-box protein maturation
